Organism: Homo sapiens
Source: Harmonizome dataset GO Biological Process Annotations 2025
Set type: biological process
Association: gene-biological process associations from curated gene annotations
Measurement: association by literature curation

Genes (7):
ANGPTL3, COQ2, COQ3, GK, GK2, GK3, GK5

Gene list: alditol metabolic process
The chemical reactions and pathways involving alditols, any polyhydric alcohol derived from the acyclic form of a monosaccharide by reduction of its aldehyde or keto group to an alcoholic group. (Gene Ontology, GO_0019400)
Link: http://amigo.geneontology.org/amigo/term/GO:0019400
